glomerular filtration
Sus scrofa, Gene Ontology annotations

The process in which plasma is filtered through the glomerular membrane which consists of capillary endothelial cells, the basement membrane, and epithelial cells. The glomerular filtrate is the same as plasma except it has no significant amount of protein.

Identifier: GO:0003094
Parent terms: is a renal filtration
Aspect: biological process
Evidence codes: IBA biological aspect of ancestor; IEA electronic annotation

Genes annotated directly (1):
- TBC1D8B (TBC1 domain family member 8B): involved in, IBA; IEA

Genes annotated directly: involved in, IEA (8):
CD34, EDN1, EDNRA, JCHAIN, KIRREL1, MYO1E, SULF1, SULF2
